# Sidt2

Organism: Mus musculus
Source: miEAA, NPInter mature

microRNAs (17):
- mmu-miR-141-3p
- mmu-miR-15a-3p
- mmu-miR-15b-3p
- mmu-miR-16-1-3p
- mmu-miR-1907
- mmu-miR-195a-5p
- mmu-miR-195b
- mmu-miR-199a-3p
- mmu-miR-199b-3p
- mmu-miR-200a-3p
- mmu-miR-322-3p
- mmu-miR-497a-5p
- mmu-miR-6342
- mmu-miR-6353
- mmu-miR-6419
- mmu-miR-674-3p
- mmu-miR-883b-3p
